stillbirth
Homo sapiens, Harmonizome dataset HPO Gene-Disease Associations

Death of the fetus in utero after at least 20 weeks of gestation. (Human Phenotype Ontology, HP_0003826)

Link: http://compbio.charite.de/hpoweb/showterm?id=HP:0003826
Set type: phenotype
Association: gene-phenotype associations by mapping disease genes to disease phenotypes
Measurement: association by data aggregation

Genes (24):
- ALPL (alkaline phosphatase, biomineralization associated)
- COL11A1 (collagen type XI alpha 1 chain)
- COL2A1 (collagen type II alpha 1 chain)
- DOK7 (docking protein 7)
- ESCO2 (establishment of sister chromatid cohesion N-acetyltransferase 2)
- FLNA (filamin A)
- FLNB (filamin B)
- GDF5 (growth differentiation factor 5)
- HBZ (hemoglobin subunit zeta)
- HYLS1 (HYLS1 centriolar and ciliogenesis associated)
- LBR (lamin B receptor)
- LMNA (lamin A/C)
- NEK8 (NIMA related kinase 8)
- NSDHL (NAD(P) dependent 3-beta-hydroxysteroid dehydrogenase NSDHL)
- OSTM1 (osteoclastogenesis associated transmembrane protein 1)
- PHGDH (phosphoglycerate dehydrogenase)
- PTEN (phosphatase and tensin homolog)
- PTH1R (parathyroid hormone 1 receptor)
- RAPSN (receptor associated protein of the synapse)
- RNU4ATAC (RNA, U4atac small nuclear)
- SLC26A2 (solute carrier family 26 member 2)
- SLC35D1 (solute carrier family 35 member D1)
- TRIP11 (thyroid hormone receptor interactor 11)
- ZMPSTE24 (zinc metallopeptidase STE24)
